Set: ZNF136 human tf ARCHS4 coexpression
Species: Homo sapiens
Database: Enrichr library ARCHS4 TFs Coexp
Set type: genes whose expression correlates most with the named gene across public RNA-seq samples
Resource: http://amp.pharm.mssm.edu/archs4

Genes (299):
ABC13-48559800H2.1, ABC7-42404400C24.1, AC008565.1, AC110926.4, AC144530.1, ACSM6, ADAT1, AKR1A1, AKR1B10P2, ALLC, AMHR2, ANAPC4, ANKRD13C, ANKRD18A, ANKRD20A19P, ANO5, AQP11, ARL8B, ASB18, ATF1, ATP6V1D, B3GNT4, BCL2L13, BEAN1, BET1,
BMS1P11, BMS1P16, BMS1P9, C15orf61, C1orf167, C3orf49, C6orf62, CACUL1, CALM2, CAMSAP1, CATSPER2, CATSPER2P1, CCDC144A, CCDC178, CCDC186, CCDC196, CCDC7, CEP104, CEP95, CFAP97D1, CH17-478G19.2, CHURC1-FNTB, CIBAR1P2, CKMT1A, CNBD2,
CNGB3, COMMD3, COMMD3-BMI1, CPNE3, CPSF3, CRIP3, CSNK1A1, CSNK2A1, CSPG4P12, CTC-281F24.3, CTD-2165H16.3, CYLD, DCAF13, DCUN1D1, DDX50P1, DELEC1, DENND4A, DHODH, DIABLO, DMAC2L, DNAAF2, DNAH14, DNAJC12, DOP1A, DUSP11,
EFL1, EIF1B, EIF3IP1, EIPR1, ELOVL6, ENPP7P8, EPHX2, EPOR, ETFRF1, FAHD2A, FAM135A, FAM151B, FAM184A, FAM76B, FASTKD1, FBXO33, FIRRM, FOXL2NB, FRA10AC1, GCG, GDI2, GLS, GOLGA5, GOLGA6L4, GOPC,
GSTO2, GTF2A2, GTF2E1, GUSBP1, GUSBP2, GYG1, GYG1P1, HSPE1P9, HUS1, IAH1, IBTK, IER3IP1, IFT52, IGFL2, IGSF22, IL7, INSL6, KBTBD3, KCTD19, KIAA2012, KIR3DX1, LCORL, LIN7C, LYRM7, MAGEB10,
MAJIN, MAP2K1P1, MARCHF7, MED4, MEF2A, METTL5, MFSD6, MOB1B, MORN3, MRM2, MRPL35, MRPL42, MRPS36P1, MSH3, MTMR9LP, MTX1LP, NBDY, NEMF, NHLRC3, NIFKP8, NOS2P3, NPFFR1, NPM1P39, NSF, NUBPL,
NXNL1, OARD1, OMG, OR1J1, OR7D2, OTUD3, OTUD6A, PABIR3, PCDH11X, PCM1, PCMT1, PDCD6IPP2, PDE6C, PDHX, PGM3, PJVK, PKDREJ, POU5F2, POU6F1, PPP1R15A, PPP1R9A, PRDM12, PRORSD1P, PROX1, PTEN,
PTPN3, PUM2, RABGAP1, RAMACL, RAX2, RBM17P4, RGS17, RGS4, RIC3, RNF14, RP1-131F15.2, RP1-199J3.5, RP11-1036F1.1, RP11-15J10.1, RP11-203I16.7, RP11-21G15.1, RP11-226E21.4, RP11-231P20.2, RP11-286N22.8, RP11-288H12.3, RP11-307A17.2, RP11-317B17.3, RP11-364M6.1, RP11-386I23.1, RP11-453N18.1,
RP11-455G16.1, RP11-496H1.1, RP11-515E23.1, RP11-51F16.9, RP11-532L16.1, RP11-578F21.1, RP11-687F6.4, RP11-722G7.1, RP11-730B22.1, RP11-80H18.3, RP11-886H22.1, RP3-408N23.4, RP4-635E18.9, RP4-675G8.3, RP5-1000K24.2, RP5-1009N12.1, RP5-864K19.6, RPL21P126, RPL31P52, RPP30, RPS3AP34, RPSAP66, RXYLT1, SAXO5, SCFD2,
SDHAF2, SDHAP1, SEC23IP, SELENOT, SEPTIN7, SIKE1, SLC14A2, SLC19A2, SLFN12L, SNHG33, SNTG1, SPAG16, SPHAR, SRP72P1, SSPOP, SSTR2, STK32A, STMND1, SUCLG2P2, SUMO2P10, SUPV3L1, TAF8, TAS2R12P, TENT2, TERB2,
TIMM22, TM4SF4, TMEM105, TMEM128, TMEM163, TMEM167A, TMEM186, TMEM220, TMEM236, TMEM50B, TRIM68, TTC5, TUT4, UBE2N, UBE4B, UCN3, UNC119B, UNC5CL, UNC80, VWA5A, WBP2NL, WDR20, XKR9, XRCC4, XX-CR54.1,
YAE1, YME1L1, YPEL5, ZBED11, ZBTB8B, ZDHHC15, ZDHHC4P1, ZFP14, ZNF207, ZNF277, ZNF280D, ZNF284, ZNF292, ZNF529, ZNF587, ZNF665, ZNF667, ZNF674, ZNF684, ZNF708, ZNF717, ZNF780A, ZNF808, ZNF969P
